Organism: Rattus norvegicus
Source: Rat Genome Database disease ontology annotations
Evidence codes: ISO sequence orthology

Genes annotated directly (2):
- Cyp1b1 (cytochrome P450, family 1, subfamily b, polypeptide 1): ISO from ClinVar PMID:10655546
- Frem2 (FRAS1 related extracellular matrix 2): ISO from ClinVar PMID:25741868

Further genes annotated to more specific terms (6):
Flt1, Foxc1, Kdr, Ltbp2, Tek, Tyr

Disease: primary congenital glaucoma
A glaucoma that is characterized by damage to the optic nerves that reduces peripheral vision and leads to blindness, has material basis in mutation in the MYOC gene and appears before the age of 5 without other associated abnormalities.
Identifier: DOID:0050593
Parent terms: is a monogenic disease; is a physical disorder; is a glaucoma; is a Hereditary Eye Diseases
Child terms with annotated genes: buphthalmos (5); hydrophthalmos (7); Primary Congenital Glaucoma 3, D (1); Primary Congenital Glaucoma 3, E (1); Glaucoma 3, Primary Infantile, B (3)
